GO term: maintenance of lens transparency
Species: Macaca mulatta
Database: Gene Ontology annotations
Description: A homeostatic process in which the lens is maintained in a highly refractive, transparent state to allow for optimal focusing of light on the retina.
Identifier: GO:0036438
Synonyms: maintenance of ocular lens transparency; preservation of lens transparency
Parent terms: is a tissue homeostasis
Aspect: biological process
Evidence codes: IEA electronic annotation

Genes annotated directly: involved in, IEA (6):
VPS13B, STK39, FOXC1, CHMP4B, GCNT2, MIP
